Organism: Gallus gallus
Source: Gene Ontology annotations
Aspect: biological process
Evidence codes: IEA electronic annotation

Genes annotated directly (3):
- JAG1 (jagged canonical Notch ligand 1): involved in, IEA
- LRP2 (LDL receptor related protein 2): involved in, IEA
- STRA6 (stimulated by retinoic acid 6): involved in, IEA

GO term: pulmonary artery morphogenesis
The process in which the anatomical structures of the pulmonary artery are generated and organized. The pulmonary artery is the artery that carries blood from the heart to the lungs.
Identifier: GO:0061156
Parent terms: is a artery morphogenesis
